# spermatogenic failure 8

Organism: Homo sapiens
Source: GenCC gene-disease validity submissions

Genes (1):
- NR5A1 (nuclear receptor subfamily 5 group A member 1): limited (autosomal dominant, Labcorp Genetics (formerly Invitae)) PMID:20887963 PMID:23299922

Identifier: MONDO:0013504
